Organism: Canis lupus familiaris
Source: Gene Ontology annotations
Aspect: biological process
Evidence codes: IEA electronic annotation

Genes annotated directly (1):
- GJA1 (gap junction protein alpha 1): involved in, IEA

Further genes annotated to more specific terms (1):
WNT3A

GO term: positive regulation of mesodermal cell differentiation
Any process that activates or increases the frequency, rate or extent of mesodermal cell differentiation.
Identifier: GO:1905772
Synonyms: positive regulation of mesoderm cell differentiation; up regulation of mesoderm cell differentiation; up regulation of mesodermal cell differentiation; up-regulation of mesoderm cell differentiation; up-regulation of mesodermal cell differentiation; upregulation of mesoderm cell differentiation
Parent terms: is a positive regulation of cell differentiation; is a regulation of mesodermal cell differentiation
Regulates: positively regulates mesodermal cell differentiation
Child terms with annotated genes: positive regulation of mesodermal cell fate specification (1)
